Organism: Drosophila melanogaster
Source: Alliance of Genome Resources disease annotations
Evidence codes: IEA electronic annotation

Associated genes (1):
- Tg (Transglutaminase): implicated via orthology, IEA based on TGM3 (Hsa)

Further genes annotated to more specific terms (74):
- slmb (supernumerary limbs)
- Irk1 (Inwardly rectifying potassium channel 1)
- Pph13 (PvuII-PstI homology 13)
- Zpr1 (Zpr1)
- Traf6 (TNF-receptor-associated factor 6)
- Kank (kank)
- egr (eiger)
- Yp1 (Yolk protein 1)
- Dph5 (Diphthamide methyltransferase)
- osa (osa)
- SmE (Small ribonucleoprotein particle protein SmE)
- jumu (jumeau)
- HDAC4 (Histone deacetylase 4)
- NANS (N-acetylneuraminic acid synthase)
- twi (twist)
- Poc1 (Proteome of centrioles 1)
- LTV1 (LTV1 ribosome biogenesis factor)
- brm (brahma)
- RpL21 (Ribosomal protein L21)
- C901 (C901)
- Bicra (BRD4 interacting chromatin remodeling complex associated protein)
- Bap170 (Brahma associated protein 170kD)
- Odc1 (Ornithine decarboxylase 1)
- mor (moira)
- CG8777 (uncharacterized protein)
- HDAC1 (Histone deacetylase 1)
- Tace (tace)
- tst (twister)
- SCaMC (Short Calcium-binding Mitochondrial Carrier)
- CG8907 (uncharacterized protein)
- Sb (Stubble)
- Odc2 (Ornithine decarboxylase 2)
- d4 (d4)
- Dll (Distal-less)
- cact (cactus)
- Bcs1 (Bcs1 chaperone)
- G9a (G9a)
- Kdm4A (Lysine demethylase 4A)
- Su(var)3-3 (Suppressor of variegation 3-3)
- Sur (Sulfonylurea receptor)
- hbn (homeobrain)
- key (kenny)
- arm (armadillo)
- Irk3 (Inwardly rectifying potassium channel 3)
- SREBP (Sterol regulatory element binding protein)
- Sur-8 (Sur-8)
- Dph1 (Diphthamide biosynthesis 1)
- RpS23 (Ribosomal protein S23)
- ATP7 (ATP7)
- CG5065 (uncharacterized protein)
- Yp3 (Yolk protein 3)
- Sox14 (Sox box protein 14)
- Snr1 (Snf5-related 1)
- sws (swiss cheese)
- e(y)3 (enhancer of yellow 3)
- pan (pangolin)
- Dph2 (Diphthamide biosynthesis 2)
- bnl (branchless)
- S2P (site-2 protease)
- HtrA2 (HTRA2-related serine protease)
- Hr96 (Hormone receptor-like in 96)
- Kdm4B (Lysine demethylase 4B)
- Wnt10 (Wnt oncogene analog 10)
- Np (Notopleural)
- Bap60 (Brahma associated protein 60kD)
- flw (flapwing)
- nan (nanchung)
- Yp2 (Yolk protein 2)
- Kdm5 (Lysine demethylase 5)
- Sox15 (Sox box protein 15)
- CG4806 (uncharacterized protein)
- Xpd (Xeroderma pigmentosum D)
- Kdm3 (Lysine demethylase 3)
- Bap111 (Brahma associated protein 111kD)

Disease: hair disease
An integumentary system disease that is located in hair.
Identifier: DOID:421
Synonyms: hair diseases
Parent terms: is a integumentary system disease; is a skin disease
Child terms with annotated genes: Bjornstad syndrome (1); brachycephaly, trichomegaly, and developmental delay (1); inflammatory poikiloderma with hair abnormalities and acral keratoses (1); Naxos disease (1); trichohepatoenteric syndrome (2); trichodontoosseous syndrome (1); familial isolated trichomegaly (1); familial woolly hair syndrome (1); photosensitive trichothiodystrophy 1 (1); Menkes disease (2); hypertrichosis (17); hypotrichosis (45); Hirsutism (2)
